Organism: Homo sapiens
Source: Gene Ontology annotations
Aspect: biological process
Evidence codes: IDA direct assay

Genes annotated directly (1):
- RPS3 (ribosomal protein S3): involved in, IDA (has input TNF) PMID:20041225

GO term: response to TNF agonist
Any process that results in a change in state or activity of a cell or an organism (in terms of movement, secretion, enzyme production, gene expression, etc.) as a result of a TNF agonist stimulus.
Identifier: GO:0061481
Parent terms: is a response to chemical
